Organism: Saccharomyces cerevisiae S288C
Source: Saccharomyces Genome Database phenotype annotations (part 3 of 4)

Genes whose perturbation gives this phenotype, continued:
- PIR1: null, systematic mutation set, long-lived mutants, one standard deviation above the mean, were identified using an HTP sequencing-b PMID:33790287
- PIR5: null, systematic mutation set, long-lived mutants, one standard deviation above the mean, were identified using an HTP sequencing-b PMID:33790287
- PKH2: null, large-scale survey PMID:18340043; null, competitive growth PMID:21191185; null, classical genetics PMID:26456335; 1 more
- PLM2: null, systematic mutation set, long-lived mutants, one standard deviation above the mean, were identified using an HTP sequencing-b PMID:33790287
- PMA1: reduction of function, classical genetics PMID:25190112
- PMC1: null, classical genetics PMID:26456335; null, systematic mutation set, long-lived mutants, one standard deviation above the mean, were identified using an HTP sequencing-b PMID:33790287; null, large-scale survey, increase in average replicative lifespan (RLS); assayed by single-cell measurement of RLS using a hi PMID:38012152
- PML39: null, classical genetics PMID:26456335; null, large-scale survey, increase in average replicative lifespan (RLS); assayed by single-cell measurement of RLS using a hi PMID:38012152
- PMR1: null, large-scale survey PMID:18340043; null, competitive growth PMID:21191185
- PMT1: null, classical genetics, mean replicative lifespan increased by 20% PMID:25936926; null, classical genetics PMID:26456335; null, large-scale survey, increase in average replicative lifespan (RLS); assayed by single-cell measurement of RLS using a hi PMID:38012152; 1 more
- PMT3: null, classical genetics PMID:26456335; null, large-scale survey, increase in average replicative lifespan (RLS); assayed by single-cell measurement of RLS using a hi PMID:38012152
- PMT5: null, classical genetics PMID:26456335
- PMT7: null, large-scale survey PMID:16293764; null, large-scale survey, increase in average replicative lifespan (RLS); assayed by single-cell measurement of RLS using a hi PMID:38012152
- POC4: null, classical genetics PMID:26456335
- POR1: null, classical genetics, caloric restriction by glucose reduction (0.05%), dietary restriction-induced lifespan extension is increased relative to wt PMID:23837470
- POS5: null, classical genetics, caloric restriction by glucose reduction (0.05%), dietary restriction-induced lifespan extension is increased relative to wt PMID:23837470
- PPA2: null, homozygous diploid, 28% extended lifespan PMID:31082499
- PRO1: activation, classical genetics, exhibits markedly longer lifespan compared to wt PMID:31646149
- PRR1: null, systematic mutation set, long-lived mutants, one standard deviation above the mean, were identified using an HTP sequencing-b PMID:33790287
- PRS5: null, systematic mutation set, long-lived mutants, one standard deviation above the mean, were identified using an HTP sequencing-b PMID:33790287
- PSF1: null, heterozygous diploid, significantly prolonged replicative lifespan relative to wt PMID:37907194
- PSF2: null, heterozygous diploid, significantly prolonged replicative lifespan relative to wt PMID:37907194
- PSF3: null, heterozygous diploid, significantly prolonged replicative lifespan relative to wt PMID:37907194
- PSP2: null, classical genetics PMID:26456335
- PTP2: null, systematic mutation set, long-lived mutants, one standard deviation above the mean, were identified using an HTP sequencing-b PMID:33790287
- PUF3: null, systematic mutation set, long-lived mutants, one standard deviation above the mean, were identified using an HTP sequencing-b PMID:33790287
- PUS2: null, systematic mutation set, long-lived mutants, one standard deviation above the mean, were identified using an HTP sequencing-b PMID:33790287
- PUT1: null, classical genetics, exhibits markedly longer lifespan compared to wt PMID:31646149
- PUT2: null, systematic mutation set, long-lived mutants, one standard deviation above the mean, were identified using an HTP sequencing-b PMID:33790287
- PXP1: null, classical genetics PMID:26456335; null, large-scale survey, increase in average replicative lifespan (RLS); assayed by single-cell measurement of RLS using a hi PMID:38012152
- RAD34: null, classical genetics PMID:26456335; null, large-scale survey, increase in average replicative lifespan (RLS); assayed by single-cell measurement of RLS using a hi PMID:38012152
- RAD51: null, classical genetics, caloric restriction by glucose reduction (0.05%), dietary restriction-induced lifespan extension is increased relative to wt PMID:23837470
- RAD55: null, classical genetics, caloric restriction by glucose reduction (0.05%), dietary restriction-induced lifespan extension is increased relative to wt PMID:23837470
- RAI1: null, classical genetics PMID:26456335
- RAS1 (Ras family GTPase RAS1): null, classical genetics PMID:8034612; null, large-scale survey PMID:16293764
- RAS2: overexpression, classical genetics, 20-40% increase in mean and maximum lifespan; delays the aging related increase in generation time PMID:8034612; overexpression, classical genetics, 30% increase in average lifespan; postpones aging related increase in generation time PMID:8034612
- RAX2: null, classical genetics, long-lived mutant assayed using a microfluidic chip-based lifespan measurement with automatic imagin PMID:33790287; null, systematic mutation set, long-lived mutants, one standard deviation above the mean, were identified using an HTP sequencing-b PMID:33790287
- RBH2: null, systematic mutation set, long-lived mutants, one standard deviation above the mean, were identified using an HTP sequencing-b PMID:33790287
- RCR1: null, large-scale survey, one of the top 30 long-lived strains lacking a single nuclear-encoded mitochondrial gene; mean RLS o PMID:37086368
- RCR2: null, classical genetics, replicative lifespan is decreased during dietary restriction (0.5% glucose) PMID:22912585; null, large-scale survey, increase in average replicative lifespan (RLS); assayed by single-cell measurement of RLS using a hi PMID:38012152
- RDH54: null, systematic mutation set, long-lived mutants, one standard deviation above the mean, were identified using an HTP sequencing-b PMID:33790287
- RDS1: null, classical genetics PMID:26456335; null, large-scale survey, increase in average replicative lifespan (RLS); assayed by single-cell measurement of RLS using a hi PMID:38012152
- REC107: null, systematic mutation set, long-lived mutants, one standard deviation above the mean, were identified using an HTP sequencing-b PMID:33790287
- REC8: null, classical genetics PMID:25136348; null, classical genetics PMID:26456335
- REI1 (Rei1p): null, classical genetics PMID:16293764; null, large-scale survey PMID:16293764; null, competitive growth PMID:21191185; 2 more
- RER1: null, systematic mutation set, long-lived mutants, one standard deviation above the mean, were identified using an HTP sequencing-b PMID:33790287
- REV1: null, classical genetics, long-lived mutant assayed using a microfluidic chip-based lifespan measurement with automatic imagin PMID:33790287; null, systematic mutation set, long-lived mutants, one standard deviation above the mean, were identified using an HTP sequencing-b PMID:33790287
- RFX1: null, classical genetics PMID:26456335; null, large-scale survey, increase in average replicative lifespan (RLS); assayed by single-cell measurement of RLS using a hi PMID:38012152
- RGD3: null, systematic mutation set, long-lived mutants, one standard deviation above the mean, were identified using an HTP sequencing-b PMID:33790287
- RGS2 (GTPase-activating protein RGS2): null, large-scale survey PMID:16293764
- RHO5: overexpression, classical genetics, significant dose-dependent increase in RLS during overexpression; two-fold overexpression increased  PMID:42033077
- RIM1: null, large-scale survey PMID:19030232; null, competitive growth PMID:21191185; null, classical genetics PMID:21902802; 2 more
- RIP1: null, classical genetics, caloric restriction by glucose reduction (0.05%), dietary restriction-induced lifespan extension is increased relative to wt PMID:23837470; null, systematic mutation set, long-lived mutants, one standard deviation above the mean, were identified using an HTP sequencing-b PMID:33790287
- RIT1: null, classical genetics PMID:26456335; null, large-scale survey, increase in average replicative lifespan (RLS); assayed by single-cell measurement of RLS using a hi PMID:38012152
- RKM3 (protein-lysine N-methyltransferase): null, systematic mutation set, long-lived mutants, one standard deviation above the mean, were identified using an HTP sequencing-b PMID:33790287
- RML2: null, systematic mutation set, long-lived mutants, one standard deviation above the mean, were identified using an HTP sequencing-b PMID:33790287
- RMT2: null, classical genetics PMID:26456335; null, large-scale survey, increase in average replicative lifespan (RLS); assayed by single-cell measurement of RLS using a hi PMID:38012152
- ROM2: null, classical genetics PMID:16293764; null, large-scale survey PMID:16293764; null, classical genetics PMID:26456335
- RPD3: null, classical genetics PMID:10512855
- RPH1: null, classical genetics PMID:26456335
- RPL12A: null, classical genetics PMID:26456335
- RPL12B: null, classical genetics PMID:22377630; null, classical genetics PMID:26456335
- RPL13A: null, classical genetics PMID:18423200; null, competitive growth PMID:21191185; null, classical genetics PMID:21902802; 2 more
- RPL13B: null, classical genetics PMID:22377630; null, classical genetics PMID:26456335; null, large-scale survey, increase in average replicative lifespan (RLS); assayed by single-cell measurement of RLS using a hi PMID:38012152
- RPL16A: null, systematic mutation set, long-lived mutants, one standard deviation above the mean, were identified using an HTP sequencing-b PMID:33790287
- RPL16B: null, classical genetics PMID:22377630; null, classical genetics PMID:26456335; null, systematic mutation set, long-lived mutants, one standard deviation above the mean, were identified using an HTP sequencing-b PMID:33790287; 1 more
- RPL19A: null, large-scale survey PMID:18340043; null, classical genetics PMID:18423200; null, competitive growth PMID:21191185; 1 more
- RPL19B: null, classical genetics PMID:26456335
- RPL1B: null, classical genetics PMID:26456335
- RPL20A: null, classical genetics PMID:22377630; null, classical genetics PMID:26456335; null, large-scale survey, increase in average replicative lifespan (RLS); assayed by single-cell measurement of RLS using a hi PMID:38012152
- RPL20B: null, classical genetics PMID:18423200; null, large-scale survey PMID:19030232; null, classical genetics PMID:22377630; 5 more
- RPL21A (60S ribosomal protein eL21 RPL21A): null, classical genetics PMID:22377630
- RPL21B (60S ribosomal protein eL21 RPL21B): null, classical genetics PMID:18423200; null, competitive growth PMID:21191185; null, classical genetics PMID:21902802; 1 more
- RPL22A: null, classical genetics PMID:18423200; null, competitive growth PMID:21191185; null, classical genetics PMID:21902802; 3 more
- RPL23A: null, classical genetics PMID:18423200; null, competitive growth PMID:21191185; null, classical genetics PMID:21902802; 2 more
- RPL26A: null, classical genetics PMID:26456335
- RPL29: null, classical genetics PMID:18423200; null, competitive growth PMID:21191185; null, classical genetics PMID:26456335; 1 more
- RPL2B: null, classical genetics PMID:22377630; null, classical genetics PMID:26456335
- RPL31A: null, classical genetics PMID:16293764; null, large-scale survey PMID:16293764; null, classical genetics PMID:18423200; 4 more
- RPL33B: null, systematic mutation set, long-lived mutants, one standard deviation above the mean, were identified using an HTP sequencing-b PMID:33790287
- RPL34A: null, classical genetics PMID:22377630; null, classical genetics PMID:26456335; null, systematic mutation set, long-lived mutants, one standard deviation above the mean, were identified using an HTP sequencing-b PMID:33790287; 1 more
- RPL34B: null, classical genetics PMID:18423200; null, classical genetics PMID:22377630; null, classical genetics PMID:26456335; 1 more
- RPL35A: null, classical genetics PMID:22377630; null, classical genetics PMID:26456335
- RPL37B (60S ribosomal protein eL37 RPL37B): null, large-scale survey PMID:19030232; null, competitive growth PMID:21191185; null, classical genetics PMID:21902802; 1 more
- RPL40B (ubiquitin-60S ribosomal protein eL40 RPL40B fusion protein): null, systematic mutation set, long-lived mutants, one standard deviation above the mean, were identified using an HTP sequencing-b PMID:33790287
- RPL41B: null, systematic mutation set, long-lived mutants, one standard deviation above the mean, were identified using an HTP sequencing-b PMID:33790287
- RPL43B: null, classical genetics PMID:18423200; null, competitive growth PMID:21191185; null, classical genetics PMID:21902802; 1 more
- RPL6A (60S ribosomal protein eL6 RPL6A): null, classical genetics PMID:22377630; null, classical genetics PMID:26456335
- RPL6B: null, classical genetics PMID:16293764; null, large-scale survey PMID:16293764; null, large-scale survey PMID:18340043; 4 more
- RPL7A: null, classical genetics PMID:18423200; null, competitive growth PMID:21191185; null, classical genetics PMID:21902802; 1 more
- RPL9A: null, large-scale survey PMID:18340043; null, classical genetics PMID:18423200; null, competitive growth PMID:21191185; 3 more
- RPN4: null, classical genetics, caloric restriction by glucose reduction (0.05%), dietary restriction-induced lifespan extension is increased relative to wt PMID:23837470
- RPP1A: null, classical genetics PMID:22377630; null, classical genetics PMID:26456335
- RPP1B: null, classical genetics PMID:26456335; null, systematic mutation set, long-lived mutants, one standard deviation above the mean, were identified using an HTP sequencing-b PMID:33790287; null, large-scale survey, increase in average replicative lifespan (RLS); assayed by single-cell measurement of RLS using a hi PMID:38012152
- RPP2A: null, classical genetics PMID:26456335
- RPP2B: null, classical genetics PMID:18423200; null, competitive growth PMID:21191185; null, classical genetics PMID:21902802; 1 more
- RPS12: null, classical genetics PMID:26456335; null, large-scale survey, increase in average replicative lifespan (RLS); assayed by single-cell measurement of RLS using a hi PMID:38012152
- RPS17A: null, classical genetics, caloric restriction by glucose reduction (0.05%), dietary restriction-induced lifespan extension is increased relative to wt PMID:23837470
- RPS19B: null, systematic mutation set, long-lived mutants, one standard deviation above the mean, were identified using an HTP sequencing-b PMID:33790287
- RPS1A: null, large-scale survey PMID:16293764
- RPS21A: null, large-scale survey PMID:16293764; null, large-scale survey, increase in average replicative lifespan (RLS); assayed by single-cell measurement of RLS using a hi PMID:38012152
- RPS22B: null, large-scale survey PMID:16293764; null, large-scale survey, increase in average replicative lifespan (RLS); assayed by single-cell measurement of RLS using a hi PMID:38012152
- RPS23B: null, systematic mutation set, long-lived mutants, one standard deviation above the mean, were identified using an HTP sequencing-b PMID:33790287
- RPS24A: null, systematic mutation set, long-lived mutants, one standard deviation above the mean, were identified using an HTP sequencing-b PMID:33790287
- RPS6A: null, classical genetics PMID:26456335
- RQC1: null, systematic mutation set, long-lived mutants, one standard deviation above the mean, were identified using an HTP sequencing-b PMID:33790287
- RRD2: null, classical genetics PMID:26456335; null, large-scale survey, increase in average replicative lifespan (RLS); assayed by single-cell measurement of RLS using a hi PMID:38012152
- RRG9: null, classical genetics PMID:26456335; null, large-scale survey, increase in average replicative lifespan (RLS); assayed by single-cell measurement of RLS using a hi PMID:38012152
- RRN9: overexpression, classical genetics, 37.5% in replicative lifespan in a strain containing an additional copy of RRN9 on a centromeric pla PMID:39578428
- RRT16: null, systematic mutation set, long-lived mutants, one standard deviation above the mean, were identified using an HTP sequencing-b PMID:33790287
- RSA3: null, systematic mutation set, long-lived mutants, one standard deviation above the mean, were identified using an HTP sequencing-b PMID:33790287
- RTA1: null, systematic mutation set, long-lived mutants, one standard deviation above the mean, were identified using an HTP sequencing-b PMID:33790287
- RTG2: null, classical genetics PMID:28472157
- RTK1: null, systematic mutation set, long-lived mutants, one standard deviation above the mean, were identified using an HTP sequencing-b PMID:33790287
- RTN1: null, large-scale survey PMID:19030232
- RTS1: null, classical genetics PMID:26456335
- RTS3: null, systematic mutation set, long-lived mutants, one standard deviation above the mean, were identified using an HTP sequencing-b PMID:33790287
- RUD3: null, systematic mutation set, long-lived mutants, one standard deviation above the mean, were identified using an HTP sequencing-b PMID:33790287
- RUP1 (Rup1p): null, systematic mutation set, long-lived mutants, one standard deviation above the mean, were identified using an HTP sequencing-b PMID:33790287
- RVS161 (amphiphysin-like protein RVS161): null, large-scale survey PMID:19030232
- SAE3: null, systematic mutation set, long-lived mutants, one standard deviation above the mean, were identified using an HTP sequencing-b PMID:33790287
- SAM1: null, large-scale survey PMID:18340043; null, competitive growth PMID:21191185; null, classical genetics PMID:21902802; 2 more
- SAN1: null, systematic mutation set, long-lived mutants, one standard deviation above the mean, were identified using an HTP sequencing-b PMID:33790287
- SAP155: null, classical genetics PMID:26456335; null, large-scale survey, increase in average replicative lifespan (RLS); assayed by single-cell measurement of RLS using a hi PMID:38012152
- SAP185: null, classical genetics PMID:26456335; null, large-scale survey, increase in average replicative lifespan (RLS); assayed by single-cell measurement of RLS using a hi PMID:38012152
- SAP4: null, systematic mutation set, long-lived mutants, one standard deviation above the mean, were identified using an HTP sequencing-b PMID:33790287
- SAS2: null, classical genetics PMID:21902802; null, classical genetics PMID:26456335
- SAS3: null, classical genetics PMID:26456335
- SCH9: null, classical genetics, caloric restriction fails to further increase lifespan PMID:16293764; null, large-scale survey PMID:18340043; null, competitive growth PMID:21191185; 4 more
- SCO2: null, large-scale survey, one of the top 30 long-lived strains lacking a single nuclear-encoded mitochondrial gene; mean RLS o PMID:37086368
- SCP1: null, classical genetics PMID:15024029; null, large-scale survey, increase in average replicative lifespan (RLS); assayed by single-cell measurement of RLS using a hi PMID:38012152
- SCW4: null, classical genetics PMID:26456335; null, large-scale survey, increase in average replicative lifespan (RLS); assayed by single-cell measurement of RLS using a hi PMID:38012152
- SDH1: null, classical genetics PMID:26456335; null, large-scale survey, one of the top 30 long-lived strains lacking a single nuclear-encoded mitochondrial gene; mean RLS o PMID:37086368
- SDH2: null, classical genetics PMID:26456335
- SDH5: null, classical genetics PMID:26456335; null, systematic mutation set, long-lived mutants, one standard deviation above the mean, were identified using an HTP sequencing-b PMID:33790287; null, large-scale survey, increase in average replicative lifespan (RLS); assayed by single-cell measurement of RLS using a hi PMID:38012152
- SDS3: null, classical genetics PMID:26456335; null, large-scale survey, increase in average replicative lifespan (RLS); assayed by single-cell measurement of RLS using a hi PMID:38012152
- SEC28: null, large-scale survey PMID:19030232
- SEY1 (dynamin-like GTPase SEY1): null, systematic mutation set, long-lived mutants, one standard deviation above the mean, were identified using an HTP sequencing-b PMID:33790287
- SGF11: null, classical genetics PMID:26456335; null, large-scale survey, increase in average replicative lifespan (RLS); assayed by single-cell measurement of RLS using a hi PMID:38012152
- SGF73: null, classical genetics, caloric restriction by glucose reduction (0.05%), dietary restriction-induced lifespan extension is increased relative to wt PMID:23837470; null, classical genetics PMID:26456335; null, large-scale survey, increase in average replicative lifespan (RLS); assayed by single-cell measurement of RLS using a hi PMID:38012152
- SGS1 (ATP-dependent DNA helicase SGS1): null, classical genetics, caloric restriction by glucose reduction (0.05%), dietary restriction-induced lifespan extension is increased relative to wt PMID:23837470
- SHE10: null, systematic mutation set, long-lived mutants, one standard deviation above the mean, were identified using an HTP sequencing-b PMID:33790287
- SIP2: null, large-scale survey PMID:19030232; null, competitive growth PMID:21191185; null, classical genetics PMID:21902802
- SIR2: overexpression, classical genetics, 30% extension of replicative lifespan relative to wildtype, upon the integration of one additional c PMID:10521401; unspecified, classical genetics, RLS increased by 20% PMID:26329457; overexpression, classical genetics, significant dose-dependent increase in RLS during overexpression; two-fold overexpression increased  PMID:42033077
- SIR4: gain of function, classical genetics, semi dominant mutant PMID:7859289
- SIS2: null, large-scale survey PMID:18340043; null, competitive growth PMID:21191185; null, classical genetics PMID:26456335; 1 more
- SIW14 (putative tyrosine protein phosphatase SIW14): null, systematic mutation set, long-lived mutants, one standard deviation above the mean, were identified using an HTP sequencing-b PMID:33790287
- SKN1: null, systematic mutation set, long-lived mutants, one standard deviation above the mean, were identified using an HTP sequencing-b PMID:33790287
- SKP2: null, classical genetics PMID:26456335
- SLD5: null, heterozygous diploid, significantly prolonged replicative lifespan relative to wt PMID:37907194
- SLM6 (Slm6p): null, competitive growth PMID:21191185; null, classical genetics PMID:26456335; null, systematic mutation set, long-lived mutants, one standard deviation above the mean, were identified using an HTP sequencing-b PMID:33790287; 1 more
- SMF2: null, systematic mutation set, long-lived mutants, one standard deviation above the mean, were identified using an HTP sequencing-b PMID:33790287
- SMI1: null, classical genetics PMID:29189912; null, classical genetics, RLS extended by about 25% relative to wt cells; extension is dependent on SIR2 and HOG1 PMID:33402426; null, classical genetics, RLS extended in a Sir2-dependent manner by 25% in the null mutant relative to wt cells PMID:33837734
- SMY2: null, classical genetics PMID:26456335
- SNF1: null, large-scale survey PMID:16293764; null, large-scale survey PMID:19030232
- SNF4: null, classical genetics, mean lifespan increased to 110-120% that of the wild type PMID:10921902
- SNF7: overexpression, classical genetics, extension of the replicative lifespan (median 27.0 days) relative to wt (median 23.0 days) PMID:38388781
- SNO2: null, systematic mutation set, long-lived mutants, one standard deviation above the mean, were identified using an HTP sequencing-b PMID:33790287
- SOK1: null, large-scale survey PMID:19030232; null, competitive growth PMID:21191185; null, classical genetics PMID:26456335; 1 more
- SOV1: null, classical genetics PMID:21549315; null, classical genetics PMID:26456335
- SPF1: null, systematic mutation set, long-lived mutants, one standard deviation above the mean, were identified using an HTP sequencing-b PMID:33790287
- SPO20: null, systematic mutation set, long-lived mutants, one standard deviation above the mean, were identified using an HTP sequencing-b PMID:33790287
- SPS1 (putative serine/threonine protein kinase SPS1): null, large-scale survey PMID:19030232; null, competitive growth PMID:21191185; null, classical genetics PMID:21902802; 3 more
- SPT2: null, systematic mutation set, long-lived mutants, one standard deviation above the mean, were identified using an HTP sequencing-b PMID:33790287
- SPT23 (Spt23p): null, classical genetics PMID:26456335
- SPT4: null, large-scale survey PMID:18340043; null, competitive growth PMID:21191185; null, classical genetics PMID:26456335; 1 more
- SPT8: null, classical genetics PMID:26456335
- SRC1: null, classical genetics, significantly shortened RLS compared to wt PMID:39587368
- SRL1: null, systematic mutation set, long-lived mutants, one standard deviation above the mean, were identified using an HTP sequencing-b PMID:33790287
- SRN2: null, systematic mutation set, long-lived mutants, one standard deviation above the mean, were identified using an HTP sequencing-b PMID:33790287
- SSA4: null, classical genetics, significant increase in RLS in the null mutant relative to wt, predicted to be a negative master reg PMID:42033077
- SSC1: null, heterozygous diploid PMID:27346163
- SSD1: overexpression, classical genetics PMID:30117416
- SSF1: null, large-scale survey PMID:16293764; null, classical genetics PMID:18423200; null, classical genetics PMID:26456335
- SSN2: null, systematic mutation set, long-lived mutants, one standard deviation above the mean, were identified using an HTP sequencing-b PMID:33790287
- SST2: null, large-scale survey PMID:16293764
- STB2: null, large-scale survey PMID:16293764; null, large-scale survey, increase in average replicative lifespan (RLS); assayed by single-cell measurement of RLS using a hi PMID:38012152

Phenotype: replicative lifespan: increased
The number of divisions that a cell undergoes before dying.
Child terms with annotated genes: replicative lifespan: increased (lactate) (1); replicative lifespan: increased (Rotundic acid) (1); replicative lifespan: increased (nicotinamide) (1); replicative lifespan: increased (sodium dodecyl sulfate) (2)
